Organism: Mus musculus
Source: RegNetwork

Targets (184):
Col3a1, P4ha2, Rela, Fat2, Zfp474, Dcc, Arl8a, Irx3, Serping1, Bfar, Slc17a6, Fst, Pcdh18, Tecta, Sestd1, Sptbn2, Lgr5, Hic1, Myl12a, Hnrnpm, Rhobtb1, Kdm3a, Tmprss11e, Cplane1, Neurod1,
Cept1, Prrg3, Pltp, Pcdha12, Nnat, Slc25a12, Gorasp2, Maz, Frmpd4, Ptp4a1, Stx16, Cebpz, Lratd2, Zfp46, Osbpl11, Plod3, E2f1, Afg3l2, Snai2, Rbm33, Hmbox1, Abca5, Arid1a, Ifi203, Ino80,
Fam204a, Pcdha10, Asic1, Eif3a, Tet3, Crisp1, Lrrc39, S1pr1, Xlr4b, Pcdha9, Elavl4, Mars2, Anxa9, Dcp1a, Col11a2, Smcp, Bmi1, 4921539E11Rik, Bsph1, Unc5c, Lyzl6, Thoc2, Hells, Trub1, Pcdhac2,
Mab21l2, Kmt2a, Chchd3, Sh3kbp1, Fkbp1b, Bpifb4, Srsf7, Fcrla, Pramel26, Peli1, Pcdha11, Ankrd13c, BC049635, Luzp1, Cadps, Fbn1, Lpp, Sinhcaf, Ifng, Cxcl1, Dip2c, Hnrnpa2b1, Nr6a1, Ptchd1, Marcks,
Chtop, Apbb2, Sema3a, Calcrl, Snx31, Smr3a, Adcy7, Macc1, Ell2, Stk3, Slc30a6, Crisp3, Ube3a, Gm4952, Pbrm1, Tead1, Rbm3, Il33, Mink1, Slmap, Otx1, Klf9, Mff, Gid4, Vpreb3,
Ranbp17, Dnajc13, Arid2, Necab3, Rit2, Opn5, Pgk2, Satb2, Npat, Unc13c, Gm5084, Arx, Ccl21a, Psd4, Nebl, Pcp4, Atp8a1, Clca1, Pcnx1, Pja2, AI597468, Pakap, Plcxd3, Lmnb1, Ccr7,
Nxf3, Dnajc5b, Bend6, Rnf111, Spata1, Ppp5c, Cbx6, Rtkn, Marcksl1, Trim2, Srgap2, Rftn2, Rad51d, Myo5a, Csnk1a1, Pecam1, Plac1, Nfat5, Ccl21c, Dock5, Dcn, Slain1, Coq10b, Kdm6a, Ccdc136,
Tmprss11f, Otx2, Vcan, Aif1l, Masp1, Cd3d, Pcdhac1, Xpo1, Nr2c2

Regulator: mmu-miR-380-5p
